mcu
Homo sapiens, Harmonizome dataset GeneRIF Biological Term Annotations

mitochondrial calcium uniporter. This gene encodes a calcium transporter that localizes to the mitochondrial inner membrane. The encoded protein interacts with mitochondrial calcium uptake 1. Alternative splicing results in multiple transcript variants. [provided by RefSeq, Jul 2012] (NCBI Entrez Gene Database, 90550)

Set type: biological term
Association: gene-biological term associations from literature-supported statements describing functions of genes
Measurement: association by literature curation

Genes (8):
MCU, PDIA3, MCUB, MIR25, MICU2, MICU1, SMDT1, SLC25A23
